Organism: Homo sapiens
Source: Harmonizome dataset HPO Gene-Disease Associations
Set type: phenotype
Association: gene-phenotype associations by mapping disease genes to disease phenotypes
Measurement: association by data aggregation

Genes (32):
ADA2 ADRA2B CALR CNTN2 HLA-B IL12B JAK2 MLH1 MLX MPL MSH2 MSH6 MT-CO1 MT-CO2 MT-CO3 MT-ND1 MT-ND4 MT-ND5 MT-ND6 MT-TF MT-TH MT-TL1 MT-TQ MT-TS1 MT-TS2
MT-TW NOTCH3 PMS2 PTPN22 SH2B3 TET2 TP53

Gene set: amaurosis fugax
A transient visual disturbance that is typically caused by a circulatory, ocular or neurological underlying condition. (Human Phenotype Ontology, HP_0100576)
Link: http://compbio.charite.de/hpoweb/showterm?id=HP:0100576
